Gene set: translocates
Species: Homo sapiens
Database: Harmonizome dataset GeneRIF Biological Term Annotations
Set type: biological term
Association: gene-biological term associations from literature-supported statements describing functions of genes
Measurement: association by literature curation

Genes (106):
- TUB (TUB bipartite transcription factor)
- RIC8B (RIC8 guanine nucleotide exchange factor B)
- YAP1 (Yes1 associated transcriptional regulator)
- IL37 (interleukin 37)
- PTPN2 (protein tyrosine phosphatase non-receptor type 2)
- IL13RA2 (interleukin 13 receptor subunit alpha 2)
- NACC1 (nucleus accumbens associated 1)
- CDC14B (cell division cycle 14B)
- PITPNM1 (phosphatidylinositol transfer protein membrane associated 1)
- ENG (endoglin)
- PPIP5K1 (diphosphoinositol pentakisphosphate kinase 1)
- PREX1 (phosphatidylinositol-3,4,5-trisphosphate dependent Rac exchange factor 1)
- ADRA1A (adrenoceptor alpha 1A)
- WDR48 (WD repeat domain 48)
- HIKESHI (heat shock protein nuclear import factor hikeshi)
- KPNA2 (karyopherin subunit alpha 2)
- IGF2BP1 (insulin like growth factor 2 mRNA binding protein 1)
- LPA (lipoprotein(a))
- NFKB1 (nuclear factor kappa B subunit 1)
- CD5 (CD5 molecule)
- CDKN2A (cyclin dependent kinase inhibitor 2A)
- MUC1 (mucin 1, cell surface associated)
- NLRX1 (NLR family member X1)
- RND3 (Rho family GTPase 3)
- GSK3B (glycogen synthase kinase 3 beta)
- RAC2 (Rac family small GTPase 2)
- MAP3K2 (mitogen-activated protein kinase kinase kinase 2)
- NOS2 (nitric oxide synthase 2)
- PTPRC (protein tyrosine phosphatase receptor type C)
- IRF3 (interferon regulatory factor 3)
- STAT3 (signal transducer and activator of transcription 3)
- BCL6 (BCL6 transcription repressor)
- SLC33A1 (solute carrier family 33 member 1)
- SCP2 (sterol carrier protein 2)
- ZNF346 (zinc finger protein 346)
- PLAU (plasminogen activator, urokinase)
- PINK1 (PTEN induced kinase 1)
- BAX (BCL2 associated X, apoptosis regulator)
- MAF (MAF bZIP transcription factor)
- MDM2 (MDM2 proto-oncogene)
- LMNA (lamin A/C)
- CERK (ceramide kinase)
- FZR1 (fizzy and cell division cycle 20 related 1)
- RXRA (retinoid X receptor alpha)
- PLK1 (polo like kinase 1)
- SLC22A2 (solute carrier family 22 member 2)
- TF (transferrin)
- CD74 (CD74 molecule)
- PEX19 (peroxisomal biogenesis factor 19)
- RRM2 (ribonucleotide reductase regulatory subunit M2)
- RAD51 (RAD51 recombinase)
- HSPA9 (heat shock protein family A (Hsp70) member 9)
- ZBTB33 (zinc finger and BTB domain containing 33)
- RASGRP4 (RAS guanyl releasing protein 4)
- IQGAP1 (IQ motif containing GTPase activating protein 1)
- LGALS3 (galectin 3)
- MLLT3 (MLLT3 super elongation complex subunit)
- RUNX3 (RUNX family transcription factor 3)
- NPC1 (NPC intracellular cholesterol transporter 1)
- ELANE (elastase, neutrophil expressed)
- IGFBP2 (insulin like growth factor binding protein 2)
- ZFHX3 (zinc finger homeobox 3)
- ATP7B (ATPase copper transporting beta)
- SARM1 (sterile alpha and TIR motif containing 1)
- VDAC2 (voltage dependent anion channel 2)
- ANXA5 (annexin A5)
- USP1 (ubiquitin specific peptidase 1)
- RARA (retinoic acid receptor alpha)
- SUGT1 (SGT1 assembly cochaperone of MIS12 kinetochore complex)
- CASP8 (caspase 8)
- ING1 (inhibitor of growth family member 1)
- NCF2 (neutrophil cytosolic factor 2)
- NPM1 (nucleophosmin 1)
- CHUK (component of inhibitor of nuclear factor kappa B kinase complex)
- FOLR1 (folate receptor alpha)
- MCL1 (MCL1 apoptosis regulator, BCL2 family member)
- PTX3 (pentraxin 3)
- MMP25 (matrix metallopeptidase 25)
- XBP1 (X-box binding protein 1)
- MAPK8 (mitogen-activated protein kinase 8)
- SRSF1 (serine and arginine rich splicing factor 1)
- BCL2L1 (BCL2 like 1)
- FCGR3A (Fc gamma receptor IIIa)
- CDKN1A (cyclin dependent kinase inhibitor 1A)
- IRS1 (insulin receptor substrate 1)
- CD36 (CD36 molecule (CD36 blood group))
- RHOF (ras homolog family member F, filopodia associated)
- NPHP4 (nephrocystin 4)
- ANKRD6 (ankyrin repeat domain 6)
- ERBB4 (erb-b2 receptor tyrosine kinase 4)
- RAB7A (RAB7A, member RAS oncogene family)
- SLC22A3 (solute carrier family 22 member 3)
- ARHGEF9 (Cdc42 guanine nucleotide exchange factor 9)
- RHOG (ras homolog family member G)
- ERVK-6 (endogenous retrovirus group K member 6, envelope)
- JADE1 (jade family PHD finger 1)
- RAN (RAN, member RAS oncogene family)
- FURIN (furin, paired basic amino acid cleaving enzyme)
- FHL2 (four and a half LIM domains 2)
- JUN (Jun proto-oncogene, AP-1 transcription factor subunit)
- CFTR (CF transmembrane conductance regulator)
- NFATC1 (nuclear factor of activated T cells 1)
- TARDBP (TAR DNA binding protein)
- SIVA1 (SIVA1 apoptosis inducing factor)
- PRKN (parkin RBR E3 ubiquitin protein ligase)
- DAXX (death domain associated protein)
